GO term: beta-lactamase activity
Species: Xenopus tropicalis
Database: Gene Ontology annotations
Description: Catalysis of the reaction: a beta-lactam + H2O = a substituted beta-amino acid.
Identifier: GO:0008800
Parent terms: is a hydrolase activity, acting on carbon-nitrogen (but not peptide) bonds, in cyclic amides
Aspect: molecular function
Evidence codes: IEA electronic annotation

Genes annotated directly: enables, IEA (4):
dclre1a dclre1b mblac2 dpep1
